MNK inhibitor 9
Homo sapiens, Probes & Drugs

Targets (6):
- CAMK2D (calcium/calmodulin dependent protein kinase II delta): biochemical pActivity 6.16
- FLT3 (fms related receptor tyrosine kinase 3): biochemical pActivity 6.55
- MKNK1 (MAPK interacting serine/threonine kinase 1): biochemical pActivity 8.52
- MKNK2 (MAPK interacting serine/threonine kinase 2): biochemical pActivity 8.52
- PIM2 (Pim-2 proto-oncogene, serine/threonine kinase): biochemical pActivity 6.14
- ROCK2 (Rho associated coiled-coil containing protein kinase 2): biochemical pActivity 6.43
